Organism: Homo sapiens
Source: DisGeNET, curated associations
Class: Cell or Molecular Dysfunction

Associated genes (5):
- BCL2 (BCL2 apoptosis regulator): score 0.30; CTD; 1 papers
- EGF (epidermal growth factor): score 0.30; CTD; 1 papers
- GATA3 (GATA binding protein 3): score 0.30; CTD; 1 papers
- IL13 (interleukin 13): score 0.30; CTD; 1 papers
- RAG2 (recombination activating 2): score 0.30; CTD; 1 papers

Disease: Metaplasia
UMLS: C0025568
